SPAG9 (Homo sapiens): relations recorded in MSigDB transcription factor motif sets

SPAG9 has its expression controlled by ATF2; ATF3; CEBPA; CEBPB; CEBPG; CREB1; ESR1; ESRRA; FOXO1; FOXO4; HNF1A; HOXA4; HSF1; JUN; LEF1; MAF; MAX; MAZ; MEIS1; MYB; MYC; MYOD1; NF1; NFE2L1; PAX4.
SPAG9 has its expression controlled by POU6F1; RORA; RUNX2; SF1; SOX5; SOX9; SP1; TCF3; TEF; TFAP2A; TFAP2C; ZBTB14.